Organism: Mus musculus
Source: miEAA, miRPathDB GO Biological process mature

microRNAs (1):
mmu-miR-1949

microRNA set: Schwann cell development
